Organism: Homo sapiens
Source: Gene Ontology annotations
Aspect: molecular function
Evidence codes: IBA biological aspect of ancestor; IDA direct assay; IPI physical interaction; ISS sequence or structural similarity

Genes annotated directly (5):
- CR1: enables, IDA PMID:2972794
- ITGAM (integrin subunit alpha M): enables, ISS (positively regulates phagocytosis, engulfment; positively regulates amyloid-beta clearance; occurs in microglial cell)
- ITGB2 (integrin subunit beta 2): enables, ISS (positively regulates phagocytosis, engulfment; positively regulates amyloid-beta clearance; occurs in microglial cell)
- PHB1 (prohibitin 1): enables, IDA PMID:17070910
- VSIG4 (V-set and immunoglobulin domain containing 4): enables, IPI with C3 PMID:17051150; IBA

Genes annotated directly: enables, IBA (6):
- CFHR2
- CFHR1
- CFHR4
- CFH
- CFHR5
- CFHR3

Complexes and other annotated entities (1):
- Integrin alphaM-beta2 complex: enables, ISS (positively regulates phagocytosis, engulfment; positively regulates amyloid-beta clearance; occurs in microglial cell)

GO term: complement component C3b binding
Binding to a C3b product of the complement cascade.
Identifier: GO:0001851
Parent terms: is a opsonin binding; is a complement binding
